Organism: Arabidopsis thaliana
Source: Gene Ontology annotations
Aspect: molecular function
Evidence codes: IBA biological aspect of ancestor; IDA direct assay; IEA electronic annotation; ISS sequence or structural similarity; TAS traceable author statement

Genes annotated directly (17):
- AT3G11180 (2-oxoglutarate (2OG) and Fe(II)-dependent oxygenase superfamily protein): enables, ISS PMID:33516967
- AT2G22360 (DNAJ heat shock family protein): enables, IDA PMID:33855718
- AT4G39960 (Molecular chaperone Hsp40/DnaJ family protein): enables, IDA PMID:33855718
- AT2G38240 (2-oxoglutarate (2OG) and Fe(II)-dependent oxygenase superfamily protein): enables, ISS PMID:33516967
- THI1 (thiazole biosynthetic enzyme, chloroplast (ARA6) (THI1) (THI4)): enables, IBA; IEA
- AT2G42670 (2-aminoethanethiol dioxygenase, putative (DUF1637)): enables, IDA PMID:32868422; IDA PMID:33207269
- FER1 (ferretin 1): enables, TAS PMID:11672431
- BTS (zinc finger protein-like protein): enables, IDA PMID:24253678; IDA PMID:25452667
- AT5G05600 (2-oxoglutarate (2OG) and Fe(II)-dependent oxygenase superfamily protein): enables, IDA PMID:33516967
- ARD1 (acireductone dioxygenase 1): enables, IDA PMID:21712381; IEA
- PDS1 (4-hydroxyphenylpyruvate dioxygenase): enables, IDA PMID:15301540
- AT1G18490 (2-aminoethanethiol dioxygenase, putative (DUF1637)): enables, ISS PMID:33207269
- AT3G58670 (2-aminoethanethiol dioxygenase, putative (DUF1637)): enables, IDA PMID:33207269
- AT5G15120 (2-aminoethanethiol dioxygenase, putative (DUF1637)): enables, ISS PMID:33207269
- AT5G39890 (2-aminoethanethiol dioxygenase, putative (DUF1637)): enables, IDA PMID:33207269
- GLX2-5 (glyoxalase 2-5): enables, IDA PMID:16227621
- JRG21 (jasmonate-regulated gene 21): enables, ISS PMID:33516967

Genes annotated directly: enables, IEA (359):
SMO2-1, CYP71B5, CYP706A6, GLT1, AT1G72090, AT1G73340, CYP96A13, CYP705A24, ATARD2, AT5G20550, AT5G43660, CYP89A3, UNE9, psbA, CYP71B19, CYP94B3, AO1, CYP702A3, AT-P4H-1, CYP71A13, CYP721A1, CYP82C4, SMO1-1, AT4G01995, CYP71B38,
CYP81D6, CYP78A6, CYP708A3, PAD3, AT3G46500, CYP71B23, ARD4, CYP71A19, CYP79A2, CYP705A21, CYP77A4, AT1G49390, CYP78A8, AT1G48980, AT1G02190, CYP72A7, CYP71A18, AT3G46480, CYP76C3, CYP705A9, CYP735A2, CYP724A1, AOS, CYP76C6, CYP94D2,
CYP72A9, AT5G54000, CYP81D4, psbF, XDH1, CYP94B2, CYP79B2, CYP712A1, CYP71B9, CYP71A16, AT3G02590, CYP86C3, CYP71B16, CYP71B21, CYP79F2, CYP71A15, CYP705A20, ARD3, ISU1, CYP71B3, CYP72C1, CYP71A24, P4H5, SMO2-2, ndhK,
CYP71A12, CYP79C2, AO4, CYP710A1, CYP89A5, CYP71A27, AT2G42750, CYP79B3, CYP71B28, KUOX1, AT1G52800, CYP82F1, AT1G52790, AT3G28480, CYP705A6, CYP714A1, AT1G14120, CYP98A8, CYP81D3, CYP706A5, CYP705A27, CYP78A10, CYP86A7, CYP71B34, GA3,
CYP86C1, CYP86C2, CYP71B25, AT1G54500, CYP71B4, CYP71B24, CYP96A1, CYP710A4, CYP72A13, CYP71B6, D27, MIOX2, P4H13, CYP82C3, CYP706A1, CYP97B3, AT5G58660, psbD, CYP89A6, CYP705A18, AT4G02485, CYP703A2, CYP718, CYP708A1, CYP704A2,
CYP705A23, CYP83B1, SMO1-2, CYP705A1, CYP91A2, CYP81D8, CYP94B1, CYP96A11, CER1, ISU2, C4H, CYP96A12, CYP71B37, AT1G48700, CYP81D5, AAO3, MIOX5, CYP76G1, CYP82C2, TT7, CYP702A6, CYP71B35, CYP708A2, AT4G37500, AT4G35810,
psbE, NFU1, CYP79F1, STE1, MIOX1, MIOX4, AT3G32047, CYP78A7, CYP89A9, CYP710A2, AT3G44970, CYP71B14, AT5G20400, AT3G47190, NFU4, CYP705A28, CYP707A1, AT1G66540, CYP722A1, AT5G51010, AT3G04390, CYP706A7, AT1G35190, CYP94C1, BR6OX1,
CYP72A11, CYP96A8, CYP81K1, CYP83A1, CYP84A4, CYP71B17, CYP709B1, CYP82G1, CYP81F2, AT2G36690, CYP96A10, CER3, AT3G18210, CYP705A22, SBH1, CYP81D2, CYP705A12, CYP72A15, CYP81D7, BR6OX2, CYP706A2, CYP81G1, CYP716A2, CYP716A1, CYP707A3,
CYP705A2, CYP702A1, AT2G30840, AT2G44800, CYP71B29, CYP705A32, petA, CYP710A3, AT4G25600, CYP98A3, CYP714A2, CYP71B12, ENH1, CYP81D11, CYP704A1, CYP76C5, CYP71B32, CYP702A2, FAH1, CYP705A5, CYP71B22, CYP86A1, CYP707A2, CYP89A7, XDH2,
CYP93D1, CYP705A8, AT5G66060, CPD, CYP71B31, CYP705A3, CYP71B8, HDS, AT1G20270, CYP705A30, AT1G52820, AT2G30830, ISU3, AT5G51880, AT5G12270, CYP51G1, CYP79C1, CYP71A20, AT2G12190, CYP76C2, BAS1, AT3G19010, CYP86A2, CYP71B13, CYP76C1,
CYP72A14, AT4G33910, AT4G36090, DWF4, CH1, CYP96A2, CYP81F3, CYP71B10, CYP71B26, AT1G22950, AT1G28030, CYP81H1, AAO2, CYP77A6, KAO2, CYP702A5, CYP81D1, CYP715A1, CYP86A4, CYP704B1, AT1G68080, CYP96A3, CYP78A5, P4H2, AT3G60290,
CYP98A9, NFU2, CYP90D1, CYP76C7, AT4G12334, AT2G37700, AT4G16330, CYP712A2, CYP77B1, CYP71B20, CYP71B7, CYP707A4, CYP71A25, CYP97A3, AT3G28490, AT5G18900, NFU3, CYP72A10, CYP96A15, CYP705A4, AT4G16765, ROT3, CYP87A2, CYP706A4, CYP705A25,
CYP86B1, CYP96A5, HPL1, ndhI, AT5G08250, CYP76C4, CYP706A3, AT5G51900, AT4G23340, CYP71B36, CYP89A2, AT4G25300, AT1G58265, AT1G14130, CYP77A9, AT5G36130, AT1G15540, AT1G78550, CYP81K2, CYP71A28, AT1G17010, CYP735A1, CYTC6A, CYP72A8, CYP71A14,
CYP71B11, AT4G29890, CYP94D1, CYP709B3, AT3G46490, CYP78A9, NFU5, CYP705A33, CYP86A8, CYP71A23, CYP711A1, AT1G48740, CYP709B2, AT4G35820, AT3G19000, AT3G61035, CYP705A15, CYP86C4, AT1G64680, CYP88A3, CYP71B2, CYP71A22, CYP705A19, CYP51G2, CYP705A13,
CYP71A21, CYP702A8, LUT1, CYP96A4, AT4G25310, SBH2, CYP71A26, CYP81F4, AT4G22755

Genes annotated directly: enables, IBA (5):
ABCE2, AT4G10130, AT2G15910, AT5G03905, ABCE1

Shown not to apply (1):
- AT1G09060 (JmjC domain protein JMJ24): enables, IDA PMID:26979329

Further genes annotated to more specific terms (17):
ALKBH2, AT1G11780, AT1G25230, AT3G14140, AT3G14160, AT3G53770, AT3G61010, AT5G01780, FER2, FER3, FER4, FH, LigB, PAP17, PAP3, PAP7, PAP8

GO term: iron ion binding
Binding to an iron (Fe) ion.
Identifier: GO:0005506
Synonyms: iron binding
Parent terms: is a transition metal ion binding
Child terms with annotated genes: ferrous iron binding (20); ferric iron binding (13)
